# deoxyribonucleotide catabolic process

Organism: Aspergillus nidulans FGSC A4
Source: Gene Ontology annotations
Aspect: biological process
Evidence codes: IEA electronic annotation

The chemical reactions and pathways resulting in the breakdown of a deoxyribonucleotide, a compound consisting of deoxyribonucleoside (a base linked to a deoxyribose sugar) esterified with a phosphate group at either the 3' or 5'-hydroxyl group of the sugar.

Genes annotated directly (1):
- ANIA_04772 (uncharacterized protein): involved in, IEA

Identifier: GO:0009264
Synonyms: deoxyribonucleotide breakdown; deoxyribonucleotide catabolism; deoxyribonucleotide degradation
Parent terms: is a catabolic process; is a deoxyribonucleotide metabolic process
